Set: GOBP_POSITIVE_REGULATION_OF_SYNAPSE_ASSEMBLY
Species: Mus musculus
Database: MSigDB 2026.2.Mm, GO biological process
Description: positive regulation of synapse assembly
Exact source: GO:0051965

Members (64):
- Actr3 (ARP3 actin-related protein 3)
- Adgrl1 (adhesion G protein-coupled receptor L1)
- Adnp (activity-dependent neuroprotective protein)
- Agrn (agrin)
- Asic2 (acid-sensing ion channel 2)
- Bdnf (brain derived neurotrophic factor)
- Bhlhb9 (basic helix-loop-helix domain containing, class B9)
- Cbln1 (cerebellin 1 precursor protein)
- Cbln2 (cerebellin 2 precursor protein)
- Cdkl5 (cyclin dependent kinase like 5)
- Clstn1 (calsyntenin 1)
- Clstn2 (calsyntenin 2)
- Clstn3 (calsyntenin 3)
- Cux2 (cut-like homeobox 2)
- Dlg4 (discs large MAGUK scaffold protein 4)
- Dlg5 (discs large MAGUK scaffold protein 5)
- Eef2k (eukaryotic elongation factor-2 kinase)
- Efna5 (ephrin A5)
- Ephb1 (Eph receptor B1)
- Ephb2 (Eph receptor B2)
- Ephb3 (Eph receptor B3)
- Ghrl (ghrelin)
- Grid2 (glutamate receptor, ionotropic, delta 2)
- Gsk3b (glycogen synthase kinase 3 beta)
- Il1rap (interleukin 1 receptor accessory protein)
- Il1rapl1 (interleukin 1 receptor accessory protein-like 1)
- Iqsec1 (IQ motif and Sec7 domain 1)
- Iqsec2 (IQ motif and Sec7 domain 2)
- Lrrc4b (leucine rich repeat containing 4B)
- Lrrc4c (leucine rich repeat containing 4C)
- Lrrn1 (leucine rich repeat protein 1, neuronal)
- Lrrn3 (leucine rich repeat protein 3, neuronal)
- Lrtm1 (leucine-rich repeats and transmembrane domains 1)
- Lrtm2 (leucine-rich repeats and transmembrane domains 2)
- Musk (muscle, skeletal, receptor tyrosine kinase)
- Nlgn1 (neuroligin 1)
- Nlgn2 (neuroligin 2)
- Nlgn3 (neuroligin 3)
- Nrxn1 (neurexin I)
- Opcml (opioid binding protein/cell adhesion molecule-like)
- Oxt (oxytocin)
- Oxtr (oxytocin receptor)
- Pik3r1 (phosphoinositide-3-kinase regulatory subunit 1)
- Prkca (protein kinase C, alpha)
- Ptprd (protein tyrosine phosphatase receptor type D)
- Sema4a (sema domain, immunoglobulin domain (Ig), transmembrane domain (TM) and short cytoplasmic domain, (semaphorin) 4A)
- Sema4d (sema domain, immunoglobulin domain (Ig), transmembrane domain (TM) and short cytoplasmic domain, (semaphorin) 4D)
- Slit2 (slit guidance ligand 2)
- Slitrk1 (SLIT and NTRK-like family, member 1)
- Slitrk2 (SLIT and NTRK-like family, member 2)
- Slitrk3 (SLIT and NTRK-like family, member 3)
- Slitrk4 (SLIT and NTRK-like family, member 4)
- Slitrk5 (SLIT and NTRK-like family, member 5)
- Slitrk6 (SLIT and NTRK-like family, member 6)
- Srpx2 (sushi-repeat-containing protein, X-linked 2)
- St8sia2 (ST8 alpha-N-acetyl-neuraminide alpha-2,8-sialyltransferase 2)
- Stau2 (staufen double-stranded RNA binding protein 2)
- Syndig1 (synapse differentiation inducing 1)
- Thbs2 (thrombospondin 2)
- Ube2v2 (ubiquitin-conjugating enzyme E2 variant 2)
- Vstm5 (V-set and transmembrane domain containing 5)
- Wnt7a (WNT family member 7A)
- Xlr3b (X-linked lymphocyte-regulated 3B)
- Xlr4b (X-linked lymphocyte-regulated 4B)
